GOBP_PROTEIN_IMPORT_INTO_PEROXISOME_MATRIX_RECEPTOR_RECYCLING
Homo sapiens, MSigDB 2026.2.Hs, GO biological process

protein import into peroxisome matrix, receptor recycling

Exact source: GO:0016562

Members (8):
- PEX1 (peroxisomal biogenesis factor 1)
- PEX10 (peroxisomal biogenesis factor 10)
- PEX12 (peroxisomal biogenesis factor 12)
- PEX2 (peroxisomal biogenesis factor 2)
- PEX26 (peroxisomal biogenesis factor 26)
- PEX5 (peroxisomal biogenesis factor 5)
- PEX6 (peroxisomal biogenesis factor 6)
- USP9X (ubiquitin specific peptidase 9 X-linked)
